Organism: Arabidopsis thaliana
Source: Gene Ontology annotations
Aspect: molecular function
Evidence codes: IDA direct assay; IEA electronic annotation; IMP mutant phenotype; ISS sequence or structural similarity; TAS traceable author statement

Genes annotated directly (11):
- RFNR2 (root FNR 2): enables, IEA
- NDA2: enables, ISS
- NDA1: enables, ISS
- ndhE: enables, TAS PMID:8768377
- FNR1 (ferredoxin-NADP[+]-oxidoreductase 1): enables, IDA; IEA
- ndhH: enables, TAS PMID:8768377
- ndhI: enables, TAS PMID:8768377
- POR C (protochlorophyllide oxidoreductase C): enables, IDA PMID:11785941
- RFNR1 (root FNR 1): enables, IEA
- NDB1: enables, IMP PMID:23939432
- FNR2 (ferredoxin-NADP[+]-oxidoreductase 2): enables, IDA; IEA

Further genes annotated to more specific terms (6):
AT4G36750 AT4G27270 AT5G61510 AT5G58800 FQR1 NQR

GO term: NADPH dehydrogenase activity
Catalysis of the reaction: NADPH + H+ + acceptor = NADP+ + reduced acceptor.
Identifier: GO:0003959
Parent terms: is a oxidoreductase activity, acting on NAD(P)H
Child terms with annotated genes: quinone reductase (NADPH) activity (1); NADPH dehydrogenase (quinone) activity (5)
